# ZNF644 (zinc finger protein 644)

Organism: Homo sapiens
Source: ChEA3 tissue library, liver
Content: genes co-expressed with the factor in samples of this tissue

Co-expressed genes (300):
PKN2, SNX13, SYDE2, MED13, TOGARAM1, CLASP2, WDR48, DDX20, RALGAPA1, ELOCP19, BRWD1, RC3H1, SENP6, ACAP2, ERBIN, INTS2, RP11-351O1.3, CEP57L1, MTF2, NEK1, ZNF326, ATAD2B, DNTTIP2, MAK, LRRN3,
ZZZ3, RAPGEF6, ZDHHC21, NPAT, TRIM33, PDS5B, ERCC6L2, BTBD8, ZNF678, PPIL4, CRYBA1, PTBP2, PCF11, UBR1, HFM1, PHF3, TRAF6, RPS6KB1, RP11-330C7.3, RP11-75A9.3, ZNF776, STRN, VPS13A, RNF169, KLHL28,
CBX5P1, ERVFRD-1, EVI5, SETX, ICE2, CHD1, ZNF148, PIBF1, SHPRH, TRIP12, HAUS6, LATS1, TBC1D23, ZNF234, RICTOR, TNKS2, PPM1D, TOPORS, NIPBL, PBRM1, OMG, LCOR, SMC5, CEP97, FNIP1,
HECTD1, ZFYVE16, WAPL, LRRC40, REST, MAP2K4P1, RALGAPA1P1, DMXL1, RSBN1, EPS15, EXOC5, PTAR1, USP9X, APPBP2, SCAF11, MKLN1, PRR14L, USP37, CNOT4, RBAK, DDX6, RPS16P5, CPSF2, ZNF451, ARID2,
GNAQ, VCPIP1, CRPPA, FANCM, MED13L, APC, RBMXL1, PHKA1P1, ZNF227, NAA25, ARHGAP5, RPL4P6, MTCO3P29, AP5M1, SNAPC3, BAZ1A, SETD2, SLK, CRNKL1, MCPH1, ATM, ZNF197, SMCHD1, TOP2B, G2E3,
KDM5A, VPS13C, MTATP6P11, ZNF510, OPA1, FBXW7, FRYL, OMD, TAF5, VPS13B, CHD9, GDAP2, TRIP11, KIAA0586, XRN1, RB1, RIF1, DENND4C, PIKFYVE, ZNF235, TXNDC16, RB1CC1, RANBP2, QRSL1P3, NF1,
TMEM168, ZNF292, ASCC3, ZBTB44, NKAPD1, PLAA, PCNX4, SIKE1, DICER1, SENP7, MYSM1, ZNF225, CENPC, SMU1, NBN, DDHD1, MIS18BP1, TASOR, CTD-2522E6.4, CNTF, PCM1, PPP1R12A, ATP11B, ZNF484, HMGB3P9,
PPIP5K2, CCDC66, FER, BACH1, SIRT1, RP11-665C16.1, KLHL11, PPEF2, BRAF, FAM199X, ZNF460, CEP350, TPP2, PNPLA8, LRBA, SMIM13, ZNF800, ZNF254, PDZD8, RP11-160A9.3, RP5-1052I5.2, DDX18P5, RO60, RP11-263C24.3, SCAF8,
ZNF17, TMED8, ZSCAN12, NCBP1, VIRMA, ZNHIT6, RP11-437B10.1, ARHGEF12, DIS3, ZNF480, SP3, HIPK1, ZNF277, ATXN7, ALMS1, RPL5P21, TAS2R30, RP11-613C6.4, CARNMT1, ADGRB3, ZNF264, ZBTB11, BDP1, MED23, XPO4,
USP34, CCDC186, NEDD1, GTF2A1, U51561.1, SP4, JTBP1, BIRC6, ATF7IP, HIVEP1, PHC3, MIGA1, TMEM106B, LIN54, BRIP1, UBE3A, OSTCP8, KIAA1143, SOCS4, ACVR2B, RC3H2, AC006195.2, GAPVD1, ZNF708, ZNF180,
APPL1, AQR, USP45, PDS5A, PPP4R3B, GTPBP8, IRAK1BP1, RBM15, KIDINS220, DHX36, PIK3C2A, CTDSPL2, USP25, IREB2, CACUL1, BBS9, RP11-479F13.1, ZNF85, DDX52, SRBD1, MTAP, TGS1, USP33, POFUT3, MARCHF7,
ZNF639, RAD51B, BLTP1, ZMYM1, GAB1, SMARCAD1, DDX3X, FBXO34, STK3, ZNF12, RHOT1, RPL7AP2, NUP153, RPL5P28, RP11-337A23.5, PANK3, NEMF, CEP295, BBX, RP11-52I18.1, SRFBP1, TLK2, KDM6A, KDM7A, NRSN1
